microRNA set: regulation of mitotic cell cycle spindle assembly checkpoint (GO:0090266)
Species: Mus musculus
Database: miEAA, GO Annotations indirect mature

microRNAs (1):
- mmu-miR-199a-5p
